Organism: Homo sapiens
Source: CellMarker 2.0
Tissue: Bone
Condition: Osteosarcoma

Marker genes (7):
- KDR (kinase insert domain receptor): experiment (PMID 32234710)
- SOX4 (SRY-box transcription factor 4): experiment (PMID 32234710)
- SPARC (secreted protein acidic and cysteine rich): experiment (PMID 32234710)
- CD24 (CD24 molecule): experiment (PMID 32234710)
- CD44 (CD44 molecule (IN blood group)): experiment (PMID 32234710)
- SOX9 (SRY-box transcription factor 9): experiment (PMID 32234710)
- PROM1 (prominin 1): reported as CD133; review (PMID 32370770)

Cell type: Cancer stem cell, Bone, Osteosarcoma
Papers: MAFB Promotes Cancer Stemness and Tumorigenesis in Osteosarcoma through a Sox9-Mediated Positive Feedback Loop. Cancer research 2020 (PMID 32234710) | Signaling in and out: long-noncoding RNAs in tumor hypoxia. Journal of biomedical science 2020 (PMID 32370770)
